Organism: Homo sapiens
Source: KEA3, PhosphoSitePlus 2021 library
Content: substrates from PhosphoSitePlus

Substrates (1):
- MYL12B (myosin light chain 12B)

Kinase: MAP3K12 (mitogen-activated protein kinase kinase kinase 12)
